# laminin binding

Organism: Mus musculus
Source: Gene Ontology annotations
Aspect: molecular function
Evidence codes: IBA biological aspect of ancestor; IDA direct assay; IEA electronic annotation; IMP mutant phenotype; IPI physical interaction; ISO sequence orthology

Binding to a laminin, a major glycoprotein constituent of the basement membrane of cells.

Genes annotated directly (18):
- 2300002M23Rik (RIKEN cDNA 2300002M23 gene): enables, IDA PMID:18757743
- Ache (acetylcholinesterase): enables, IPI with Lamb1 (has input Lamb1) PMID:15474030; IEA; ISO
- Adgrg6 (adhesion G protein-coupled receptor G6): enables, IMP PMID:25695270; IBA
- Agrn (agrin): enables, IEA
- B4galt1 (UDP-Gal:betaGlcNAc beta 1,4- galactosyltransferase, polypeptide 1): enables, IMP (part of cell-matrix adhesion; occurs in plasma membrane) PMID:27553271
- Dag1 (dystroglycan 1): enables, IDA PMID:19155270; ISO; IEA
- Fkrp (fukutin related protein): enables, IDA PMID:21224063
- Gpc1 (glypican 1): enables, IDA PMID:20100867
- Itga2 (integrin alpha 2): enables, ISO; IEA
- Itga7 (integrin alpha 7): contributes to, IDA PMID:1839357; IMP PMID:9004048 | enables, ISO
- Itga9 (integrin alpha 9): enables, ISO; IEA
- Itgb1 (integrin beta 1 (fibronectin receptor beta)): contributes to, IDA PMID:1839357; IBA | enables, ISO
- Lgals1 (lectin, galactose binding, soluble 1): enables, IBA; ISO
- Lgals3 (lectin, galactose binding, soluble 3): enables, IBA; ISO
- Lypd3 (Ly6/Plaur domain containing 3): enables, IEA; ISO PMID:15729693
- Rpsa (ribosomal protein SA): enables, IDA (occurs in spermatocyte) PMID:8452943; IEA
- Ssc5d (scavenger receptor cysteine rich family, 5 domains): enables, IDA PMID:21217009
- Tinagl1 (tubulointerstitial nephritis antigen-like 1): enables, IPI with Lama1 (has input Lama1) PMID:19587330

Genes annotated directly: enables, ISO (5):
Adam9, Itga6, Nucleolin, Itga3, Thbs1

Genes annotated directly: enables, IEA; ISO (5):
- Bcam (basal cell adhesion molecule)
- Lrrc15 (leucine rich repeat containing 15)
- Ctss (cathepsin S)
- Plekha2 (pleckstrin homology domain containing A2)
- Nid1 (nidogen 1)

Further genes annotated to more specific terms (4):
Pxdn, Shh, Slit2, Thbs4

Identifier: GO:0043236
Parent terms: is a protein binding; is a extracellular matrix binding
Child terms with annotated genes: laminin-1 binding (6)
